Organism: Homo sapiens
Source: Probes & Drugs

Targets (16):
- GABRA1 (gamma-aminobutyric acid type A receptor subunit alpha1): biochemical pActivity 8.74
- GABRA2 (gamma-aminobutyric acid type A receptor subunit alpha2): biochemical pActivity 8.74
- GABRA3 (gamma-aminobutyric acid type A receptor subunit alpha3): biochemical pActivity 8.74
- GABRA4 (gamma-aminobutyric acid type A receptor subunit alpha4): biochemical pActivity 8.74
- GABRA5 (gamma-aminobutyric acid type A receptor subunit alpha5): biochemical pActivity 8.74
- GABRA6 (gamma-aminobutyric acid type A receptor subunit alpha6): biochemical pActivity 8.74
- GABRB1 (gamma-aminobutyric acid type A receptor subunit beta1): biochemical pActivity 8.74
- GABRB2 (gamma-aminobutyric acid type A receptor subunit beta2): biochemical pActivity 8.74
- GABRB3 (gamma-aminobutyric acid type A receptor subunit beta3): biochemical pActivity 8.74
- GABRD (gamma-aminobutyric acid type A receptor subunit delta): biochemical pActivity 8.74
- GABRE (gamma-aminobutyric acid type A receptor subunit epsilon): biochemical pActivity 8.74
- GABRG1 (gamma-aminobutyric acid type A receptor subunit gamma1): biochemical pActivity 8.74
- GABRG2 (gamma-aminobutyric acid type A receptor subunit gamma2): biochemical pActivity 8.74
- GABRG3 (gamma-aminobutyric acid type A receptor subunit gamma3): biochemical pActivity 8.74
- GABRP (gamma-aminobutyric acid type A receptor subunit pi): biochemical pActivity 8.74
- GABRQ (gamma-aminobutyric acid type A receptor subunit theta): biochemical pActivity 8.74

Compound: PD182906
